GO term: protein localization to lipid droplet
Species: Mus musculus
Database: Gene Ontology annotations
Description: A process in which a protein is transported to, or maintained in, a location on or within a lipid droplet.
Identifier: GO:1990044
Synonyms: protein localisation to adiposome; protein localisation to lipid body; protein localisation to lipid droplet; protein localisation to lipid particle; protein localization to adiposome; protein localization to lipid body
Parent terms: is a protein localization to organelle
Aspect: biological process
Evidence codes: IBA biological aspect of ancestor; IDA direct assay; IEA electronic annotation; IMP mutant phenotype; ISO sequence orthology; ISS sequence or structural similarity

Genes annotated directly (4):
- Prkaca (protein kinase, cAMP dependent, catalytic, alpha): acts upstream of or within, IMP PMID:30862682
- Aup1 (ancient ubiquitous protein 1): involved in, ISS; IEA; ISO
- Prkaa2 (protein kinase, AMP-activated, alpha 2 catalytic subunit): involved in, IDA PMID:34077757; IBA; IEA; ISO
- Prkaa1 (protein kinase, AMP-activated, alpha 1 catalytic subunit): involved in, IDA PMID:34077757; IBA; IEA; ISO
